# mitochondrial threonyl-tRNA aminoacylation (GO:0070159)

Organism: Homo sapiens
Source: miEAA, GO Annotations indirect mature

microRNAs (12):
hsa-miR-498-5p, hsa-miR-4772-3p, hsa-miR-4279, hsa-miR-484, hsa-miR-1247-3p, hsa-miR-216a-5p, hsa-miR-1976, hsa-miR-6736-3p, hsa-miR-1304-3p, hsa-miR-6787-3p, hsa-miR-6890-3p, hsa-miR-6722-5p
